Organism: Drosophila melanogaster
Source: FlyBase gene groups

Members (61):
CG10041, CG10469, CG10472, CG10477, CG11664, CG11911, CG11912, CG12256, CG12951, CG14227, CG14892, CG16749, CG17234, CG17404, CG17475, CG18179, CG18636, CG30098, CG30283, CG30287, CG31220, CG31265, CG31269, CG32523, CG32808,
CG33226, CG33459, CG34458, CG3916, CG4053, CG43335, CG43336, CG4815, CG5246, CG5255, CG5909, CG6462, CG6592, CG7142, CG7542, CG8329, CG9649, gd, Jon25Biii, Jon44E, Jon65Ai, Jon65Aii, Jon65Aiv, Jon66Cii, Jon74E,
Jon99Cii, Jon99Ciii, Jon99Fi, Jon99Fii, modSP, Phae1, Phae2, Send1, Send2, Sp212, yip7

Gene group: S1a serine proteases - chymotrypsin-like (SP-C)
Identifier: FBgg0001079
Parent terms: subgroup of S1a serine proteases (S1AP)
